Field CA3, stratum radiatum
Mus musculus (genes given as human orthologs), Harmonizome dataset Allen Brain Atlas Adult Mouse Brain Tissue Gene Expression Profiles

Set type: tissue
Association: gene-tissue associations by differential expression of gene across tissues
Measurement: gene expression by in situ hybridization

High expression (614):
TOMM34, AK4, CHST11, CTTN, NRP1, MAPK8IP2, HSPA4, LRRN2, GNPTAB, ARHGEF26, PRKAG2, NVL, LATS2, CCBE1, SOCS2, FAAH, RAB3IP, NSMCE3, TGFB2, MAS1, RNF182, NPY2R, LPL, PCDH20, PTPRG,
FKBP8, IFNGR2, SLC9A2, HTR3A, CDC26, AFDN, RPL22, SLC4A7, RNF128, OGFRL1, ADAM15, EHD3, SLC26A4, DNAJA4, RCHY1, CLSTN2, RAPGEF2, EPN2, ACSL4, NR4A3, VPS26C, ARF3, SDCBP, MRPL11, RBM22,
ELK1, WASF1, FYN, EFNA3, THBS3, PORCN, ORAI2, ST6GALNAC6, RPS7, STIM2, MYO5B, DOCK4, DARS1, KPNA3, SDHA, TNRC6C, ITGBL1, ATP13A3, ZNF277, MBLAC2, CAMK1D, TIPE3, SIPA1L3, CDK14, SMOC2,
AOPEP, ISCA1, COQ8A, LNX1, AGO1, IL1R1, SPNS2, NT5DC3, BOK, TOR1A, CHST2, MCU, QTRT1, MYCL, GPATCH8, RETREG2, SRSF6, CHRD, RMND1, AK5, SLC44A5, CHL1, SLC9A4, DLAT, PRRC1,
KIF1C, TNPO3, EIF4E3, HABP2, RPL31, SF3B3, RNF10, NAA35, PSMD3, CDH9, ALAS1, ABCE1, SRPK1, GFM2, GRIK4, SEMA3E, BCAS2, NEK1, MMD2, ATP6V1D, CERS1, IL12A, LRRC8D, ZDHHC23, KIAA1191,
SLC36A2, SGIP1, LAPTM5, ISLR2, CPNE2, SHISA6, SEPTIN9, WDR12, KCNJ6, MCUR1, FLAD1, TMEM106B, FAM32A, ABHD12, FLRT3, PPIB, NT5M, FOXG1, PPFIA2, DR1, FGFR1OP2, TELO2, NUMBL, SSNA1, CLOCK,
WBP11, C2CD5, KCTD4, NEUROD6, GABRB3, NFYB, BORCS5, CSTF2T, RMND5B, CBL, ENSA, HDAC1, PKP2, CCT2, KLK8, AP2A2, ZFC3H1, PFKL, COL4A2, ZNF652, FAT4, WSB2, ASPHD2, CSNK2B, TADA1,
CNKSR2, SLC39A6, FBXW4, DERL1, ATP6V0A1, SLC25A23, TMEM59L, IPO11, SIRAL2, NEU1, ZAP70, MRPL30, RECQL4, ADORA1, PAQR9, GABRA2, ARHGAP39, PHYHIPL, SLIT3, DHX33, FOXN2, TIMM29, MTX1, TENT4A, RTP4,
PIK3R2, LRFN2, GALNT17, NEDD8, EPHA4, GABRA5, CACNG8, SH3RF1, CPEB1, SLC75A1, CHCHD5, PPFIA3, FAM220A, HNRNPUL2, ADD1, SPINK8, FOXK1, SNX2, NGF, RNFT2, UBE2G2, CNRIP1, PMM1, ARL15, PDLIM5,
CAMKK1, CALHM5, MFAP3, ACKR3, KLHL26, TMEM248, H2BC4, KSR1, ABI1, THOP1, PTP4A2, NARS2, FAM162A, STARD7, ZNF189, GPR162, PFN1, GRIN2A, UNC5A, AQP11, GOLGA2, MGAT4A, VPS35, SPOCK1, ECHDC2,
RAB5IF, COX20, TAX1BP1, FRZB, SCTR, MPV17, DGKE, SNTA1, TRPS1, TMEM9B, MAPK7, RERG, ANXA11, PCGF6, KCNQ2, CSTF3, TNPO2, GNAO1, SUSD6, DYRK1A, HNRNPAB, LGI1, KCTD12, MINDY3, RMC1,
AHCYL2, ARHGEF25, AKAP13, BRAP, CACTIN, ZSWIM2, TUBGCP2, ZXDC, MRPL36, DENND2B, COMMD1, POLR2G, POPDC1, B4GALT6, PARP1, DOHH, TXNL4B, CRTAC1, VPS26A, IP6K1, EPS15, THYN1, IST1, ZNF706, ROCK2,
RGS14, SYNCRIP, MIMS2, SMAD3, ZBTB22, PDCD4, ARPC5, RPS6KB1, ZEB2, OSBPL6, ENO1, ZMAT2, RPS6KL1, HINT3, TNFRSF25, GLRX2, CPT1C, SH3BP5, AGTPBP1, STC2, NECTIN3, NETO1, MRPL53, GALNT18, UNC5C,
KCNQ5, TXNDC9, PLPPR4, SULF2, AP3S1, SKIC2, AHDC1, CDH11, TM9SF2, DHRS7B, ACTR3, LCLAT1, CD8A, DGKG, MICU1, NCOR1, MCTS1, TFIP11, SNCA, EI24, TARDBP, NFIB, CAMTA2, FBXO21, AUP1,
CABIN1, GDAP2, ARFGEF3, IQGAP2, RALGPS2, GRIA1, TNS3, CSNK2A1, SLC1A1, SENP3, DDHD2, PEBP1, CIDEA, NRCAM, BCL9, CD40, PRSS35, TAOK1, GPR161, KCNG3, NPTX1, ZNF551, OCIAD2, CDC42SE2, SRSF7,
DYRK2, ANXA7, HMOX2, ABHD17C, FGF13, SH3GL1, HARBI1, TPP2, PRR29, ST6GALNAC2, TMEM8B, NXT1, KCTD6, ADCY9, GRIN2B, PPM1E, RNF167, GLO1, METTL24, ZER1, CDK7, SEC63, SP3, CETN1, AP5M1,
LY6E, HMG20A, FBXW11, CPNE4, TUT7, PHF20, MLEC, IPO13, EIF4EBP2, SNF8, MED29, CYC1, WNT7B, DCAKD, TBC1D10B, FIBCD1, CRLF1, EXOC4, CNIH2, PCNX1, FAM13C, PIP5K1B, NFKBIZ, CRIM1, MMP16,
CRMP1, KBTBD2, KLHL3, MYLK3, IPMK, CPNE6, ITM2B, CNTN1, SLITRK4, ARK2C, SRA1, GLS, DNAJC16, PPDPF, ERRFI1, AMZ2, EIF4A1, DNAJC14, MEGF9, TRIM23, ITM2C, AMER3, GALNT16, CRISPLD1, TCP11L2,
HOMER3, RAB8B, PYCR2, MSL2, SLC2A6, GPS1, ZFR2, TFF1, CPOX, TDO2, CCDC85A, CCND2, EPHA7, CUL9, SEC13, EIF3M, ARID1B, SLC71A1, ORC6, FBXL6, COPB2, TPM3, RAB7A, ADNP2, DCTN2,
SORBS1, RIPOR1, CLVS2, TAB2, DSCAML1, RPL5, FGF5, STARD13, RLF, BRAF, LMAN2L, DPH1, TENT4B, KIFBP, EIF4G1, MMP17, GET4, AK1, GNL1, ATAD2, DCC, KATNA1, RBM11, TDRD5, CALR,
PXDN, MTFP1, CFAP45, USF1, PEAK1, PPP6R2, KCNIP2, SHPK, DPP8, GMPPB, COPZ1, MLYCD, BTBD9, ARL16, PRR3, ADCY4, CSNK1G3, PHF14, MICAL2, CSNK1A1, ELFN2, KLHL2, VAMP2, PCDH19, PSD3,
HPS6, MATR3, TTC13, TSC2, KBTBD7, HNRNPK, PDE11A, PIP5K1A, CORO1A, DNAJB11, LCMT1, DDN, DLG5, GPM6A, SORBS2, GSE1, ACVR1, ARPC1A, MYL6, DSP, GSPT1, HAGH, MTERF4, PTPRA, OLFML2B,
FOXO1, VWA3B, PPP6R3, SNX31, CAMK2B, ENOPH1, SND1, IMP3, U2AF2, MMD, UBL4A, TBC1D19, HSD17B4, IFT46, TXNDC15, C11orf68, MED26, ERN2, PYGO1, RNF2, ALLC, OVCA2, FUCA1, FRAT2, IYD,
MORC3, FER, NDUFAF4, RPN1, TRIM33, BMS1, BACE2, FYB2, MRPL38, PLXNA1, MRPS33, ITGA7, DIO3, EHD1, KIT, PCLO, CABP7, CTDNEP1, QRICH1, PLAT, LRRTM1, AGAP2, NSD1, VAMP4, COL4A1,
ALOXE3, NFU1, SBDS, PIP4K2C, SNRNP40, FBXO11, SREK1, SCHIP1, CERS6, FBXO45, MCL1, SSR3, TRPC4, RAB10

Low expression (508):
PADI4, POLK, KLHL25, GPR153, NOVA1, GIPC2, ARHGEF15, CDH7, GRIP2, MBOAT1, WDFY4, GPR139, IMMP2L, HIP1R, TNNI3K, ABCA2, RASA4, KCNT1, TMEM185A, CD48, PIGZ, TMEM65, DNLZ, AICDA, LOC101929327,
TCF21, TAS2R41, GALNT12, SESN3, HCAR2, HOXB2, GRM8, HLX, ADAMTS16, RINL, RND1, MEI1, ANKRD34C, CDKN1A, HIRIP3, NUDT4, ASTN2, R3HDML, MRGPRD, KRT40, DEPTOR, PTF1A, SCGB3A2, ACSM4, CDH18,
CACNA2D2, FHOD3, IGSF9B, SLC34A2, ARRB1, OR13J1, SIK3, PCSK7, ARID1A, DENND2C, FKBP6, HHATL, ASB9, APC2, PTN, TRIM66, LMAN1L, VWA8, SLC8A3, MINAR1, MMRN2, PLCB4, ARHGEF10L, SOX17, FAM219B,
ZNF598, CLEC7A, CCR3, CTNNA3, LHFPL6, STK11, PAIP2B, TMTC4, IMPDH1, CUL4B, VPS37A, MICAL3, TRAF5, BCL2, MZF1, PDE6D, DYNLT5, ZSCAN10, APLN, PIK3C2B, ERG, WHRN, OTX1, CCL1, SLC67A1,
GRM3, IQCF1, LRIG3, VAT1L, BLVRA, RCAN2, FXYD4, SPRYD7, CHRM2, GATA3, EBF2, STARD6, AKAP7, XIAP, TMOD1, GCNT2, LIPE, PMCH, NUDT18, GRIA4, COL16A1, CSN2, RRM1, MYRF, PLD1,
PITPNM3, PEAR1, HNF1A, TMEM163, PTGFR, NYNRIN, NOC3L, SLC12A3, CCNO, RBMS1, SFTPC, PHACTR3, RSAD1, BRCA1, ZDHHC9, KCNH2, NTM, ASPNAT, PILRA, TSHR, UTRN, HCRTR2, FERMT3, MYOT, IRF7,
MYH14, ZNF627, KAZN, DCAF12L2, ATG16L2, GUSB, JUP, MOK, RAP2C, SLC12A1, DCT, DNAAF9, PBX3, DDHD1, LRRC72, ATP6V1C1, NT5E, ZNF595, CACNG4, HOXC6, TINAG, DNMBP, ZNF658, SCNN1G, OSER1,
CNGB3, FAM20C, ING5, LOC100505478, NMUR2, ART1, MACROH2A2, NTRK2, APOA1, ETNPPL, GALNT13, MAB21L1, AXDND1, IER3, S1PR4, LFNG, FHIT, F2RL2, NXPH4, TMEM41B, CIB1, EVL, ADAMTS4, PHACTR4, OGFOD3,
JAM2, TFPI, GMNN, ZNRF1, CLEC4M, MAP6, CDYL2, CNTN5, BCL2A1, HOXD9, CUL5, SAMD4A, ATP1B3, SPATA31F1, BARHL2, FRS3, BMX, GPR141, WT1, GATA2, LYPD4, RTL8B, ARID5B, CPTP, HYAL4,
ABHD10, GABRA3, DSG3, HIVEP1, SERPINA11, RAB22A, ANKK1, IFT27, CDC42EP3, RIMS2, SLC10A7, CPSF4L, ISG15, TAPBP, ASB15, CER1, SAMD11, ADORA3, IFT172, MYO1F, ALMS1, PBK, GDPD5, COL4A6, KYAT1,
GPAT4, PACC1, UTS2, SLC17A6, ASIC1, LCTL, BMAL1, LPIN1, NTF4, AKAP12, MTBP, EPB41L3, IGFBPL1, ILDR1, SORCS1, ZMIZ1, GRTP1, LGMN, BPI, TMEM94, GPHA2, SLCO1B3, DTYMK, GRK5, MYO10,
ACSL5, BBS10, UBD, XKR6, LSP1, EIF3F, PIP5KL1, RPS2, CYP3A7, MEOX2, YARS2, AMOTL1, DDX17, FGF12, UBASH3A, C16orf95, RET, MAPK6, ETHE1, GOLT1B, PHF12, VEGFB, HOXB13, SPACA3, FBXO17,
SLC6A18, PJVK, ZSCAN29, ADISSP, SLC24A1, STK33, MEIS3, CST8, ESPL1, ZNF23, ZNF385A, ALDH1A2, MTHFD2L, NRG2, FKBP11, TAS2R40, PROKR2, PLIN4, ABCC12, ENPP2, MMP1, PDE1C, CCR2, WWOX, TMEM39A,
P3H4, CYP39A1, GTF2IRD1, FIGLA, IL17RC, ABCA3, CNTN6, CPNE3, HMGB4, PTCHD1, THTPA, TTC39A, SCN9A, PKP1, HSF4, LOC730159, OR52L1, TM9SF4, LIN28B, PLAC8, CBX8, PODXL2, FBXO3, LHFPL3, GPX5,
AGBL2, S1PR2, RIMOC1, CDK18, ADAMTS5, SPTSSB, PKMYT1, LIMS2, FGF23, SEPTIN10, MAPK12, MAP3K9, PTPRH, LIMS1, SKAP1, SLC10A2, MAT1A, CTLA4, SHISAL2B, IFNAR1, PLCXD2, RIC8A, UNC45B, HES3, NHERF1,
DDRGK1, CD79B, OR10S1, PRR5L, GYS1, UBAP2, ARHGAP36, SPTLC2, EIF3D, GRB7, SLC22A2, ABCB11, CRHR1, GOLT1A, CTSV, ZDHHC22, TTLL9, CUX2, LANCL1, KRT26, CAMSAP3, ADAMTS2, SIT1, CHGA, BPIFA2,
MBIP, ALS2CL, RFX1, TIGD4, GPR119, SGO2, NINJ2, USP50, GP1BB, SLC23A2, INHBE, UGT3A1, P2RY13, KCTD8, MPC1, LY96, SPRR3, PNLIP, NCAPG2, SPAG11B, AMPD3, ATF4, CRYBA2, SERPINI2, NFATC3,
APP, BEND5, HLF, PLAAT1, ISYNA1, FIGN, OAZ1, DLL4, TSHZ2, HOXA5, PPP3R2, GPR75, SATB1, MMACHC, EDIL3, CEP63, IRAK3, LGR5, SDSL, WBP2NL, CREBRF, CRYBG3, FAM184A, VWA5B2, SPDL1,
ITFG2, FSD1, DYNLT2B, GBX2, RASSF2, KIF5A, CCR6, ANKRD11, POLR3B, CLDN4, SMTNL2, GLB1L, MMP20, SSPOP, ASB10, SYN3, KLHL18, TMEM236, TLR2, PTGER1, SCAPER, CAMK2D, DHRS9, SELP, CCL17,
SNAPC2, PTH, OR6F1, SLC40A1, FYB1, PDGFRL, FAM193A, ADAM17, CORO2A, SEMA3A, ELMO1, ACLY, IDO1, ZBTB7B, TMED10, HDAC8, TSC22D1, EIF2S3, LGALS9B, UTS2B, PRAP1, EHD4, IL11RA, ENPP6, LRRC52,
ANAPC2, PPP4R1, FZD6, SPP1, RPS6KB2, ARL10, HOXB6, SIRT2
